Organism: Homo sapiens
Source: Harmonizome dataset HMDB Metabolites of Enzymes
Set type: metabolite
Association: protein-metabolite associations by manual literature curation
Measurement: association by literature curation

Genes (34):
APOA1, APOA4, APOA5, APOB, APOC3, APOE, CD36, CEL, CES1, CETP, CPT1A, CPT1B, CPT2, DGAT1, DGAT2, LIPA, LIPC, LIPE, LIPF, LIPG, LPL, MGLL, MOGAT1, MOGAT2, MOGAT3,
MTTP, P4HB, PLB1, PNLIP, PNLIPRP1, PNLIPRP2, PNPLA3, PNPLA4, SLC27A1

Gene set: TG(18:1(11Z)/16:0/20:5(5Z,8Z,11Z,14Z,17Z))
Link: http://www.hmdb.ca/metabolites/HMDB49131
